Organism: Homo sapiens
Source: Harmonizome dataset CCLE Cell Line Gene CNV Profiles
Set type: cell line
Association: gene-cell line associations by copy number variation of gene across cell lines
Measurement: copy number variation by microarray

High copy number (318):
TBCC, UBR2, CTSC, MIR4511, PRPH2, MRPL2, KLC4, CUL7, GRM5, PPP2R5D, GRM5-AS1, HACD3, PEX6, DENND4A, CNPY3, GNMT, INTS14, RRP36, LMNTD1, LDB3, DPP8, MEA1, PTCRA, RAB38, SLC24A1,
MIR920, ATP6V0CP3, KLHDC3, THAP1, MIR4469, RNF170, SNAPC5, SNORD16, SNORD18C, RPL4, SCARNA14, SNORD18B, SNORD18A, C15orf61, IQCH-AS1, SMAD6, IQCH, AAGAB, DIS3L, TIPIN, SKOR1, MAP2K1, MIR4311, MIR4312, ANP32A-IT1,
SPESP1, RAB11A, CLN6, CALML4, FEM1B, PIAS1, LCTL, ZWILCH, MEGF11, CORO2B, SMAD3, ITGA11, MAP2K5, CCDC89, CREBZF, TMEM126B, TMEM126A, CCDC83, PEX39, RPL7L1, BICRAL, MDFI, FOXP4, TREML2, MIR4641,
NCR2, TREM1, TREML4, TREML3P, TREML5P, TREM2, ANP32A, FBXL21P, MIR548AL, SLC20A2, SMIM19, VDAC3, POLB, DKK4, CHRNB3, CHRNA6, PLAT, AP3M2, POTEG, PTK7, SOX5, PICALM, TMEM135, HIKESHI, EED,
TRERF1, LINC00477, CST5, POTEA, FNTA, HGSNAT, HOOK3, POMK, TPRG1L, WRAP73, TP73, POTEM, ROBO1, DLG2, TFEB, PGC, IKBKB, BCAT1, KRAS, IRAG2, DNAI7, ETFRF1, PRSS23, LOC100506368, FZD4,
OR7E2P, CCDC81, GUCA1A, MRPS10, C6orf132, GUCA1B, MIR551A, SYTL2, RNF19B, LINC02909, FRS3, PRICKLE4, TOMM6, ADGRV1, GABRD, TAF8, KAT6A, ANK1, MANSC4, MRPS35, REP15, MIR4251, PRDM16-DT, ACTRT2, BMAL2,
MEGF6, ARHGEF16, LOC100129534, SMCO2, PRDM16, RER1, CCND3, PEX10, USP49, MED20, BYSL, CALML6, TMEM52, SSU72, SKI, FNDC10, MIB2, FAAP20, MORN1, ME3, C12orf71, MED21, FGFR1OP2, TM7SF3, INTS13,
STK38L, HES5, PRXL2B, PLCH2, TNFRSF14, LOC115110, PANK4, MMEL1, TTC34, PHC2, ZSCAN20, SDK2, ATAD3A, TMEM240, CFAP74, NADK, PRKCZ, SLC35E2B, MMP23B, PPFIBP1, SMPDL3B, MRPL20, LOC148413, CCNL2, MXRA8,
AURKAIP1, VWA1, TMEM278, ANKRD65, ATAD3C, ATAD3B, XKR8, CPTP, TAS1R3, DVL1, INTS11, PUSL1, ACAP3, ITPR2, MED18, MMP23A, EYA3, ELK2AP, SCNN1D, BHLHE41, SSPN, GNB1, SDF4, TTLL10, B3GALT6,
TNFRSF4, TNFRSF18, AZIN2, AK2, ZNF362, TRIM62, ATP5IF1, SESN2, RFPL4A, RBBP4, ZBTB8A, S100PBP, FNDC5, SYNC, TSLIG1, YARS1, NHSL3, RASSF8-AS1, RASSF8, TMEM54, HPCA, C1QTNF12, DUX4L4, UBE2J2, AMY2A,
ADAMTS14, MIR4302, PLCD3, THAP12, OR11H2, OR4K1, OR4K5, OR4M1, OR4Q3, OR4K2, OR4N2, MIR4499, GJB6, IL17D, IFT88, OLFML2B, CRYL1, FBXO10, POLR1E, GJA3, GJB2, SLC6A13, DDX11L10, PSPC1, KLHL17,
PLEKHN1, UBE2V2, SLC35E2A, CDK11A, CDK11B, LIN52, HES4, PERM1, ISG15, LOC100130417, MCM4, MPHOSPH8, CLXN, CEBPD, ZMYM2, NOC2L, LINC00293, AQP7P3, PPDPFL, PRKDC, LOC100287846, SAMD11, KRTAP9-8, TPTE2, RNF223,
BRCA1, AGRN, KRTAP9-3, LINC01342, SNAI2, MIR429, MIR200B, MIR200A, C1orf159, MIR204, CHCHD7, SMC5-DT, PENK, LINC00968, BPNT2, ZMYM5, MOS, ATP6V1H

Low copy number (531):
LINC00944, KCTD21, KCTD14, OMP, CLNS1A, AAMDC, GDPD4, INTS4, ATP10B, AQP11, MYO7A, NDUFC2-KCTD14, NDUFC2, THRSP, MAP2K2, TSKU, B3GNT6, CACTIN, TBXA2R, CACTIN-AS1, DOHH, GIPC3, S1PR4, GNA15, HMG20B,
TEKTIP1, MFSD12, NCLN, DAPK3, MIR637, PIP5K1C, TJP3, MATK, MRPL54, APBA3, RAX2, NMRK2, SMIM24, CELF5, TLE6, MIR1227, PLEKHJ1, LMNB2, TIMM13, MIR4321, AMH, SPPL2B, LSM7, PEAK3, JSRP1,
LINGO3, OAZ1, NARS2, ALG8, RSF1, GAB2, PCF11, SNORA70E, RAB30-DT, DDIAS, RAB30, FAM181B, PRCP, CCDC90B, EMSY, CAPN5, FZR1, TRIM77, ZFR2, ZBTB7A, ATCAY, NAALAD2, CHORDC1, ANKRD42, ZNF556,
ZNF555, ZNF554, SLC39A3, DIRAS1, SGTA, GADD45B, ZNF77, ZNF57, TLE5, SF3A2, TMPRSS9, IZUMO4, MIR4300, TNNT1, USP35, PAK1, MIR708, MIR5579, MIR4490, EFNA2, FAM174C, GAMT, DAZAP1, RPS15, ADAMTSL5,
REEP6, PCSK4, C19orf25, MBD3, MEX3D, APC2, MOB3A, SCAMP4, ADAT3, BEND5, MKNK2, BTBD2, CSNK1G2-AS1, LRRC32, GUCY2EP, SLC36A4, SNORD37, EEF2, PIAS4, ACER3, THOP1, AP3D1, JRKL, RABGAP1L, CCDC82,
CNN2, ARHGAP45, ABCA7, HLA-DRB6, MISP, PALM, MIR4745, AZU1, GRIN3B, R3HDM4, TMEM259, WDR18, PLPPR3, MIR3187, PTBP1, IZUMO1R, HEPHL1, VSTM5, MED17, MIDN, ATP5F1D, CIRBP-AS1, NDUFS7, UQCR11, PLK5,
HCN2, POLRMT, RNF126, FGF22, BSG, MIR1260B, MIR1304, SCARNA9, SNORA40, TAF1D, SNORA32, SNORA25, SNORA8, SNORD6, SNORA18, SNORA1, SNORD5, CSNK1G2, FOLH1B, MTNR1B, SPECC1L, FAM76B, CEP57, BKGD, TRIM64,
DOT1L, TRIM49C, ANKRD49, MRE11, PIWIL4, CWC15, KDM4D, KDM4E, SRSF8, POLR2E, CFD, ELANE, PRTN3, MED16, GPR83, PANX1, MUM1, CIRBP, GZMM, CDC34, ABHD17A, TPGS1, CIMAP1D, MADCAM1, KLF16,
CEP295, NFIC, DEUP1, C11orf97, AMOTL1, GPX4, JRKL-AS1, PCCB, ITGAE, KISS1R, UBTFL1, CBARP, PRSS57, C2CD4C, LOC100288123, MIR1909, REXO1, TYR, HLA-A, TLE2, NOX4, TCF3, MTMR2, ARID3A, FSTL3,
FAT3, SESN3, FUT4, SLC6A12, GNA11, PLPP2, SMCO4, GOLGA8B, CELA3A, ENDOD1, KCNJ5-AS1, MSANTD4, AASDHPPT, LOC643923, SLN, ALKBH8, C11orf87, POGLUT3, ACAT1, SPMAP2, LOC100132078, SLC35F2, LMBR1, ANGPTL5, CEP126,
MIR4491, CASP12, CFAP300, CASP4, SPATA19, MMP8, MMP1, MMP10, MMP27, MMP3, WTAPP1, MMP20, TMEM123, ONECUT3, PRKN, THYN1, ACAD8, JAM3, VPS26B, DDI1, ARHGAP32, KCNJ5, CARD16, KBTBD3, ELMOD1,
MIR3920, ARHGAP42, FDX1, ARHGAP20, ATM, RDX, NPAT, LAYN, MIR34C, MIR34B, HOATZ, CUL5, DDX10, POU2AF1, CASP1, CARD17P, MMP12, CARD18, BIRC2, B3GAT1, BIRC3, POU2AF2, COLCA1, IL18, TEX12,
NKAPD1, PIH1D2, FDXACB1, CRYAB, DLAT, C11orf52, DIXDC1, HSPB2-C11orf52, HSPB2, NCAPD3, GLB1L3, ALG9, PPP2R1B, C11orf65, ANKK1, NCAM1-AS1, TMPRSS5, POU2AF3, MIR4301, MIER2, ZC3H12C, BTG4, CLDN25, CASP5, MIR4697,
IGSF9B, MMP13, DCUN1D5, MIR4693, MMP7, CAPN13, PLET1, BCO2, TIMM8B, SDHD, PTS, LOC643733, CFAP68, GLB1L2, ATP8B3, XXYLT1, SIK2, TTC12, NXPE2, ZW10, HTR3A, RAB39A, STK11, USP28, GRIA4,
YAP1, SLIT3, EXPH5, GOLGA8A, SCUBE1, HTR3B, REXO2, NXPE4, SBNO2, LOC100128239, PRAMEF1, TP53AIP1, NNMT, LOC340357, MAML2, B3GAT1-DT, NXPE1, C11orf71, RBM7, SHC2, ZBTB16, GUCY1A2, RSU1, DRD2, CASC15,
TENM4, NCAM1, DCC, NALCN-AS1, LOC284395, AGBL4, BANP, PDGFD, TRPC6, C2CD2, PGR, DYNC2H1, PIK3R2, IFI30, NR2F6, OCEL1, MIR1233-2, MIR1233-1, MRPL34, USE1, DDA1, ANO8, GTPBP3, USHBP1, BABAM1,
ABHD8, ANKLE1, F2RL3, SIN3B, BST2, MVB12A, TRIM49, PLVAP, MAP1S, NXNL1, RPL18A, SNORA68, JAK3, JUND, MIR3188, GDF15, MIR3189, LRRC25, PGPEP1, LSM4, PGLS, SLC27A1, UNC13A, KCNN1, ARRDC2,
MPV17L2, TEKTL1, CASP14, IL12RB1, WIZ, MIR1470, PGLYRP2, RASAL3, ARHGAP24, SLC1A6, INSL3, TMEM221, B3GNT3, HAUS8, NIBAN3, FCHO1, IQCN, LOC729966, ISYNA1, SSBP4, OR7A10, OR7A5, OR7C1, ZNF333, CCDC124,
OR7A17, OR7C2, CHERP, C19orf44, RAB3A, OR1I1, CYP4F3, CYP4F22, MAST3, NOTCH3, SMIM7, SLC5A5, SYDE1, HACL2, OR10H5, CYP4F24P, OR10H3, LINC00661, OR10H4, LINC00905, COMP, COLGALT1, SHISA9, MIR639, DNAJB1,
CALR3, TMEM59L, UBA52, REX1BD, FKBP8, CRLF1, KXD1, ELL, DDX49, HOMER3, OR10H1, UCA1, CYP4F8, NWD1, COPE, EPHX3, BRD4, DNASE2, JUNB, FAM32A, CIB3, RAB8A, HSH2D, RNASEH2A, PRDX2,
RTBDN, MAST1, PDE4C, KLHL26, CRTC1, NDUFB7, CLEC17A, CPAMD8, ATP8A2, PALM3, IL27RA, PODNL1, DCAF15, RLN3, CC2D1A, BRME1, GATB, SNORD41, BEST2, HOOK2, GCDH, KLF1, SYCE2, GET3, TRIR,
GDF1, CERS1, TMEM38A, KLF2, TPM4, RPH3AL

Gene set: SNU1196
cell line derived from biliary_tract (Cancer Cell Line Encyclopedia)
